Organism: Canis lupus familiaris
Source: Gene Ontology annotations
Aspect: molecular function
Evidence codes: IEA electronic annotation

Genes annotated directly (1):
- COQ3 (coenzyme Q3, methyltransferase): enables, IEA

GO term: 3-demethylubiquinone 3-O-methyltransferase activity
Catalysis of the reaction: a 3-demethylubiquinone + S-adenosyl-L-methionine = a ubiquinone + S-adenosyl-L-homocysteine.
Identifier: GO:0120537
Parent terms: is a O-methyltransferase activity; is a S-adenosylmethionine-dependent methyltransferase activity
